# prolactin secreting cell differentiation

Organism: Homo sapiens
Source: Gene Ontology annotations
Aspect: biological process
Evidence codes: TAS traceable author statement

The process in which a relatively unspecialized cell acquires specialized structural and/or functional features of a prolactin secreting cell. A prolactin secreting cell is an acidophilic cell of the anterior pituitary that produces prolactin.

Genes annotated directly (1):
- PITX2 (paired like homeodomain 2): involved in, TAS PMID:10372733

Identifier: GO:0060127
Synonyms: epsilon-acidophil differentiation; lactotrope differentiation; lactotroph differentiation; lactotropic cell differentiation; mammotrope differentiation; mammotroph differentiation
Parent terms: is a cell differentiation; part of adenohypophysis development
